Organism: Homo sapiens
Source: Harmonizome dataset Pathway Commons Protein-Protein Interactions
Set type: interacting protein
Association: protein-protein associations from low-throughput or high-throughput protein-protein interaction data
Measurement: association by data aggregation

Genes (32):
AMOT, AMOTL1, BAG3, CADM1, CASK, DLG1, DYNLL1, DYNLL2, EPB41L2, FOXK1, FOXK2, GUCY1A2, GUCY1B1, LIN7A, LIN7C, LONP2, MPDZ, MPP2, NEDD4L, NF2, NIN, PALS1, PALS2, PATJ, PIP4K2B,
PXDC1, SCLT1, SLC20A1, SNTB2, UBC, UIMC1, YAP1

Set: MPP7
membrane protein, palmitoylated 7 (MAGUK p55 subfamily member 7). Membrane-associated guanylate kinases (MAGUKs) are important adaptor proteins involved in the assembly of protein complexes at sites of cell-cell contact. They are found in synapses, adherens junctions, and tight junctions. All MAGUKs contain at least 1 PDZ domain, an SH3 domain, and a GUK domain, and many contain 1 or 2 L27 domains, which are involved in multimerization of MAGUKs. MPP7 belongs to the p55 stardust subfamily of MAGUKs, which is named for a Drosophila gene required for establishment of cell polarity in the developing fly embryo (Bohl et al., 2007 [PubMed 17237226]).[supplied by OMIM, Mar 2008] (NCBI Entrez Gene Database, 143098)
Link: http://www.ncbi.nlm.nih.gov/gene/143098
